microRNA set: GO0031588 amp activated protein kinase complex
Species: Homo sapiens
Database: miEAA, miRWalk GO mature

microRNAs (24):
hsa-let-7b-5p, hsa-miR-1-3p, hsa-miR-103a-3p, hsa-miR-122-5p, hsa-miR-124-3p, hsa-miR-125b-5p, hsa-miR-128-3p, hsa-miR-130b-3p, hsa-miR-148b-3p, hsa-miR-16-5p, hsa-miR-182-5p, hsa-miR-186-5p, hsa-miR-192-5p, hsa-miR-19b-3p, hsa-miR-21-5p, hsa-miR-29b-3p, hsa-miR-29c-3p, hsa-miR-30a-5p, hsa-miR-30c-5p, hsa-miR-30e-5p, hsa-miR-615-3p, hsa-miR-652-3p, hsa-miR-877-3p, hsa-miR-98-5p
